Transcription factor: PCGF2 (polycomb group ring finger 2)
Species: Homo sapiens
Database: ChEA3 tissue library, upper GI
Content: genes co-expressed with the factor in samples of this tissue

Co-expressed genes (300):
FTLP2, BEX3, RPL12P41, STMN1, CBX2, HNRNPD, TMEM191C, GMNN, MRPS30, NUDT1, AC073657.1, VPS28, HMGN2, RBBP6, HNRNPA0, MS4A6E, KRT10-AS1, MTFP1, EBI3, RPL12P31, RPL30P7, RP3-341D10.1, KCNK13, TCP1P1, MTCYBP28,
RP11-147K6.1, CTB-60B18.23, AC009091.1, RPS4X, SERF1B, ZMYM5, RPS7P12, ARHGAP42, AF228730.13, DCANP1, VENTXP4, DYM, MTCO1P28, SRMS, SKA3, TIMM22, CTD-2396E7.7, TPT1P10, QRSL1, HSPA7, HMGN1, USP1, PCDHA11, KHDRBS1, RNASE10,
STRAP, CORO1B, TEX30, PPIL3, ZWILCH, HMGB1, PKD1L2, SNRPE, TRPC5, HDAC2, FRMD4A, RPS4XP2, PDE9A, ACSBG1, DDX50, HNRNPA1, RPS12P23, LSM4, DCAF7, TRIM32, HNRNPH3, EBF3, RPL15, PMF1, RP11-331G2.6,
CASQ1, EFEMP2, RARS2, NUTM1, TIPE2, NENF, FOXRED1, SOX5P1, RPL21P67, TMPO, SNRPF, RP1-121G13.3, PTX3, RPL37A, COXFA4, RPL5P3, C8orf33, CHCHD5, SPACA7, UBE2T, CIB2, F2R, CDK11B, TUBB, PRIM1,
CTD-2651C21.3, FAM218A, RPL7, ASS1P2, HNRNPDL, PSMB2, HMGN2P4, PCDHA9, GPBAR1, TYRP1, HPF1, U2SURP, ANAPC11, RGS2, CSNK2B, DNLZ, NEUROD4, CRMP1, NTM, GUSBP4, PPFIA2, RP11-501M7.1, ADAM1B, RPL22, DUSP12,
CARD9, GLRX2, HINT1, FNDC9, RP11-9D8.1, RP11-349N19.2, CTB-47B8.5, RP1-273G13.1, AC241585.1, IRF2, RPS16P8, XXBAC-B444P24.10, STK25, CIAO2B, SRSF3, RPL32P29, RP11-57G10.1, IGF2BP1, SUMO1, C19orf84, HNRNPA2B1, RP11-24H1.1, TNFRSF4, RPL21P3, LASP1NB,
FUT2BP, TCAF1, NR4A3, NPIPP1, ELFN1, TTLL13, APBA1, RPS12, APOC4-APOC2, AOAH, UBA52, FSCN3, GLIPR1, RPS9, CEBPB, SV2A, HIRIP3, ZNF711, MRPS24, RP11-203F10.6, LL0XNC01-116E7.1, OTUD6A, PSMB4, RPL10AP2, NHLRC1,
BUB3, TMEM179, RPS4XP8, AC068657.2, SLC6A12, ARHGAP19-SLIT1, MICU3, ATP5PO, PMM1, DEPDC1B, TMIGD2, GNB2, EEF1GP5, RPS15A, SPIN4, JPT1, HRH3, EBF4, RPL35, HOXA3, MAD2L2, ATP5F1E, CH17-472G23.2, RP11-567O18.1, MNDA,
ZWINT, NR2F2, SUMO2, EEF1A1P8, SAP18, HSPB1, EIF3E, SUCLG1, GRB14, PET117, EEF1B2P3, RUBCNL, CD300A, AP000350.6, LAGE3P1, CAMK2A, NSUN6, F12, RBM48, EIF3CL, H3-3A, APAF1, AC104634.3, RP11-134F2.8, RCBTB1,
BDH2, TMEM230, RP11-385J1.3, C3AR1, KLHDC2, NDUFA8, NIT1, UBE2L6, PSME3IP1, XKR5, BEX4, CIAO2A, SDCBP, TDRP, NUTF2, POLR2E, RPL41, RP11-40H20.5, TMSB15B, RPS12P28, ODR4, RP11-98J23.2, RPLP1, EEF1A1P30, FHL3,
DCPS, BLMH, IL3RA, RPL21P120, GPN3, FN3KRP, AC079807.1, DDX56, PREPL, PPIA, GTPBP8, PSMA2, MARCKS, AIMP1P1, RAD9A, ZNF536, GLRB, ZNF169, CENPA, LILRA2, TBC1D23, RP11-640N20.6, RAB8B, AGTR2, ERC2,
AC005189.6, ZRSR2P1, ZBTB26, U40455.1, TCEAL8, NKX3-2, BTBD8, RPL34P34, TOMM5, RPL12P28, RP11-43D4.2, SOX4, AKNAD1, RPL32P26, C1QTNF5, RP3-417G15.1, CCDC88A, PRMT1, RAC1P5, RPS4XP4, MDH1, FTLP3, ATXN10, RP11-673C5.1, TAGAP
